Organism: Caenorhabditis elegans
Source: WormEnrichr library GO Biological Process AutoRIF Predicted zscore
Set type: genes predicted for the term from their co-expression with genes already linked to it

Genes (200):
adr-1, alg-2, ama-1, amx-1, ani-1, apc-17, apr-1, asd-1, athp-2, atm-1, attf-2, B0205.1, baz-2, bed-1, bet-2, bltp-2, bmk-1, brf-1, C04A11.2, C35E7.5, C41D11.3, C50F2.2, cam-1, capg-1, cbp-1,
ccep-97, ccr-4, cdc-25.2, cdc-5L, cdh-4, cdl-1, cec-5, ced-4, ced-5, ced-9, ceh-44, ceh-58, cfp-1, chd-1, chd-3, chd-7, chdp-1, cic-1, citk-1, citk-2, cnt-2, coh-1, cyb-1, cyk-4, dcap-2,
dpff-1, dpy-21, dpy-26, dpy-28, dscc-1, dsh-2, ebax-1, edc-4, efl-1, efn-4, egl-27, emb-5, epc-1, ergo-1, eri-1, evl-14, F12F6.1, F28H6.4, F31A3.5, F54B3.1, F54D5.5, F59E12.9, fcd-2, gcn-2, gei-4,
gei-6, gid-1, gon-4, gsox-1, ham-3, hcp-6, hel-1, him-1, hmp-1, hmr-1, hrpa-1, hrpf-2, hsr-9, hst-6, icp-1, ing-3, inx-3, isw-1, jhdm-1, jmjd-2, kin-18, kle-2, lag-1, let-418, let-502,
let-526, let-765, lex-1, lin-13, lin-35, lin-65, lsd-1, lsy-12, mab-20, mbk-2, mcd-1, mcm-7, mep-1, mes-4, met-1, mig-38, mrg-1, mtm-3, mys-1, nfi-1, noca-1, npp-10, npp-21, npp-8, nrd-1,
nrde-3, orc-4, otub-4, panl-3, pap-1, pbrm-1, pcmd-1, pcn-1, phf-10, phf-15, pig-1, pola-1, pole-1, pqe-1, pqn-65, pqn-87, prp-8, R09F10.3, rad-54.L2, rbr-2, rgr-1, ric-8, rif-1.1, rig-4, rtfo-1,
sax-3, scc-1, scc-3, sdc-1, set-16, set-25, sftb-1, smc-3, smc-4, smk-1, smrd-1, snpc-4, snrp-200, sop-2, spat-3, spr-4, spr-5, spt-5, srgp-1, ssl-1, sup-17, sur-2, swan-1, swsn-1, swsn-4,
swsn-7, swsn-9, taf-1, taf-3, tam-1, ten-1, tlk-1, tol-1, top-1, top-2, tres-1, trr-1, ubr-5, ulp-2, unc-40, unc-71, vab-1, W05H9.2, wnk-1, xpo-1, Y79H2A.3, zen-4, ZK154.5, ztf-18, ztf-8

Gene set: regulation of histone modification (GO:0031056)
